Relations of Homo sapiens IPO11 in curated interaction databases, through Pathway Commons

IPO11 interacts with AAR2 (BioGRID) [PMID 28561026]; AARS1 (BioGRID) [PMID 22863883]; ADORA3 (IntAct/BioGRID) [PMID 26186194, 28514442]; AGFG1 (BioGRID) [PMID 22863883]; APLNR (IntAct/BioGRID) [PMID 28514442, 33961781]; ARF6 (IntAct) [PMID 17353931]; ARID4B (BioGRID) [PMID 35831314]; ARL13B (BioGRID) [PMID 26186194, 33961781]; ARPC1B (BioGRID) [PMID 22863883]; ATG16L1 (BioGRID) [PMID 37689310]; AVPR2 (BioGRID) [PMID 33961781]; BIRC6 (BioGRID) [PMID 29395067]; BRD3 (BioGRID) [PMID 30554943]; BRD8 (BioGRID) [PMID 33961781]; BSG (IntAct/BioGRID) [PMID 26186194, 28514442, 33961781]; BTNL9 (BioGRID) [PMID 33961781]; BYSL (BioGRID) [PMID 29395067]; BZW1 (BioGRID) [PMID 29395067]; BZW2 (BioGRID) [PMID 29395067]; C11orf87 (BioGRID) [PMID 33961781]; C1orf94 (IntAct/BioGRID) [PMID 25416956]; C3orf18 (BioGRID) [PMID 33961781]; C9orf78 (BioGRID) [PMID 35241646]; CACYBP (BioGRID) [PMID 22863883]; CALU (BioGRID) [PMID 22863883].
IPO11 interacts with CCR6 (BioGRID) [PMID 33961781]; CD40 (BioGRID) [PMID 33961781]; CD70 (IntAct/BioGRID) [PMID 28514442, 33961781]; CDC42 (BioGRID) [PMID 31871319]; CEP128 (IntAct/BioGRID) [PMID 26638075]; CFTR (IntAct/BioGRID) [PMID 17110338, 26618866, 36012204]; CHRM4 (IntAct/BioGRID) [PMID 28514442, 33961781]; CLEC16A (BioGRID) [PMID 36538041]; COMTD1 (IntAct/BioGRID) [PMID 26186194, 28514442, 33961781]; CTDP1 (BioGRID) [PMID 35831314]; CUL3 (BioGRID) [PMID 35563538]; CYB5B (BioGRID) [PMID 33961781]; DDX5 (BioGRID) [PMID 17643375, 35271311]; DHTKD1 (BioGRID) [PMID 33961781]; DR1 (BioGRID) [PMID 22863883]; EDNRB (BioGRID) [PMID 33961781]; EFNB1 (BioGRID) [PMID 33961781]; EGFR (BioGRID) [PMID 23956138, 24797263]; EIF4A1 (BioGRID) [PMID 29395067]; EIF4A2 (IntAct/BioGRID) [PMID 25416956, 29395067]; EIF4A3 (BioGRID) [PMID 22863883]; F2RL1 (BioGRID) [PMID 33961781]; FAM234A (BioGRID) [PMID 33961781]; FBXO6 (BioGRID) [PMID 22268729]; FFAR1 (BioGRID) [PMID 33961781].
IPO11 interacts with FLT3 (IntAct/BioGRID) [PMID 35384245]; FPR1 (BioGRID) [PMID 33961781]; FPR2 (BioGRID) [PMID 33961781]; FZD10 (IntAct/BioGRID) [PMID 28514442, 33961781]; GCGR (BioGRID) [PMID 33961781]; GPR17 (BioGRID) [PMID 33961781]; GPR182 (BioGRID) [PMID 33961781]; GPR45 (BioGRID) [PMID 33961781]; GPR84 (BioGRID) [PMID 33961781]; HERC2 (BioGRID) [PMID 29511261]; HNRNPD (BioGRID) [PMID 22863883]; HNRNPH1 (BioGRID) [PMID 22863883]; HSF1 (BioGRID) [PMID 22863883]; HSPA8 (BioGRID) [PMID 32687490]; HTR2C (IntAct/BioGRID) [PMID 28514442, 33961781]; IL13RA2 (IntAct/BioGRID) [PMID 28514442, 33961781]; KDR (IntAct/BioGRID) [PMID 35384245]; KEAP1 (BioGRID) [PMID 21383067]; KPNB1 (BioGRID) [PMID 35831314]; KRT76 (IntAct/BioGRID) [PMID 32296183]; LMBR1L (BioGRID) [PMID 31073040]; LPAR6 (BioGRID) [PMID 26186194, 33961781]; LPP (BioGRID) [PMID 22863883]; LRRK2 (IntAct) [PMID 31046837]; MCM3AP (BioGRID) [PMID 29395067].
IPO11 interacts with METTL1 (BioGRID) [PMID 22863883]; MFSD4A (BioGRID) [PMID 33961781]; MLNR (BioGRID) [PMID 33961781]; MOB1A (IntAct/BioGRID) [PMID 24255178, 37536630]; MOB1B (IntAct/BioGRID) [PMID 24255178, 37536630]; MUL1 (BioGRID) [PMID 33961781]; MYC (IntAct) [PMID 17353931]; NPTN (BioGRID) [PMID 33961781]; NR2C2 (BioGRID) [PMID 30463901]; NTRK1 (BioGRID) [PMID 25921289]; NUP155 (BioGRID) [PMID 34079125]; NUP54 (BioGRID) [PMID 29395067]; NXF1 (BioGRID) [PMID 21965294, 22658674]; OPALIN (BioGRID) [PMID 33961781]; OPRM1 (IntAct/BioGRID) [PMID 28514442, 33961781]; P2RY12 (BioGRID) [PMID 26186194]; P2RY6 (IntAct/BioGRID) [PMID 30833792]; P2RY8 (BioGRID) [PMID 33961781]; PACC1 (IntAct/BioGRID) [PMID 28514442, 33961781]; PDLIM5 (BioGRID) [PMID 22863883]; PHB1 (BioGRID) [PMID 19725029]; PHLDA3 (IntAct) [PMID 17353931]; PKM (BioGRID) [PMID 22863883]; PLCD4 (IntAct/BioGRID) [PMID 16189514]; PLEKHA4 (BioGRID) [PMID 31091453].
IPO11 interacts with PLIN3 (BioGRID) [PMID 22863883]; PNKD (IntAct/BioGRID) [PMID 26186194, 28514442]; PPP6R3 (BioGRID) [PMID 35831314]; PRDX2 (BioGRID) [PMID 22863883]; PRNP (BioGRID) [PMID 36543142]; PTGER3 (BioGRID) [PMID 26186194]; PTH2R (BioGRID) [PMID 33961781]; PTP4A3 (IntAct) [PMID 17353931]; RAB5IF (IntAct/BioGRID) [PMID 17353931]; RAN (BioGRID) [PMID 11032817, 15545318]; RANGAP1 (BioGRID) [PMID 22863883]; RHOA (BioGRID) [PMID 31871319]; RHOBTB2 (BioGRID) [PMID 31871319]; RHOG (BioGRID) [PMID 31871319]; RPL12 (BioGRID) [PMID 11809816]; RPRM (BioGRID) [PMID 33961781]; S1PR4 (BioGRID) [PMID 33961781]; SCN2B (IntAct/BioGRID) [PMID 26186194, 28514442, 33961781]; SETDB1 (BioGRID) [PMID 35831314]; SH3GL2 (BioGRID) [PMID 22939629]; SIGLECL1 (IntAct/BioGRID) [PMID 28514442, 33961781]; SLC15A1 (IntAct/BioGRID) [PMID 28514442, 33961781]; SLC2A9 (BioGRID) [PMID 33961781]; SNAI1 (BioGRID) [PMID 29331416]; SPN (BioGRID) [PMID 33961781].
IPO11 interacts with SRP9 (BioGRID) [PMID 22863883]; STIP1 (BioGRID) [PMID 33239621]; STK38L (IntAct) [PMID 30108113]; STOM (IntAct/BioGRID) [PMID 27173435]; TACR3 (BioGRID) [PMID 33961781]; TACSTD2 (BioGRID) [PMID 33961781]; TFCP2 (BioGRID) [PMID 29395067]; TMEM9B (BioGRID) [PMID 33961781]; TMIGD3 (IntAct/BioGRID) [PMID 26186194, 28514442]; TNFSF13B (IntAct/BioGRID) [PMID 26186194, 28514442, 30833792, 33961781]; TPD52L2 (BioGRID) [PMID 22863883]; TPRKB (BioGRID) [PMID 22863883]; TRAF2 (IntAct/BioGRID) [PMID 16189514]; TRIM25 (BioGRID) [PMID 29117863]; TRIM67 (BioGRID) [PMID 36215168]; TTLL12 (BioGRID) [PMID 22863883]; TUBA1B (BioGRID) [PMID 35831314]; UBE2E1 (BioGRID) [PMID 11032817, 15545318]; UBE2E2 (BioGRID) [PMID 15545318]; UBE2E3 (BioGRID) [PMID 15545318]; UBE3A (BioGRID) [PMID 22863883]; UBR5 (BioGRID) [PMID 31365120]; UNC45B (BioGRID) [PMID 33961781]; UNC93B1 (IntAct/BioGRID) [PMID 30833792]; UPK2 (BioGRID) [PMID 33961781].
IPO11 interacts with VIPR1 (BioGRID) [PMID 33961781]; VIPR2 (BioGRID) [PMID 33961781]; VIRMA (BioGRID) [PMID 29507755]; XPO1 (BioGRID) [PMID 26344197]; ZNF136 (BioGRID) [PMID 29395067]; ZRANB1 (BioGRID) [PMID 35944360].